Organism: Homo sapiens
Source: Harmonizome dataset DisGeNET Gene-Disease Associations
Set type: disease
Association: gene-disease associations curated from genetic association studies
Measurement: genetic association by data aggregation from genome-wide association and other genetic association studies

Genes (18):
- APC (APC regulator of Wnt signaling pathway)
- ATM (ATM serine/threonine kinase)
- ATR (ATR checkpoint kinase)
- AXIN2 (axin 2)
- BRAF (B-Raf proto-oncogene, serine/threonine kinase)
- CASP10 (caspase 10)
- CDH1 (cadherin 1)
- ERBB2 (erb-b2 receptor tyrosine kinase 2)
- ERBB3 (erb-b2 receptor tyrosine kinase 3)
- FGFR2 (fibroblast growth factor receptor 2)
- IRF1 (interferon regulatory factor 1)
- KLF6 (KLF transcription factor 6)
- MET (MET proto-oncogene, receptor tyrosine kinase)
- MUTYH (mutY DNA glycosylase)
- PIK3CA (phosphatidylinositol-4,5-bisphosphate 3-kinase catalytic subunit alpha)
- PIP5KL1 (phosphatidylinositol-4-phosphate 5-kinase like 1)
- POLE (DNA polymerase epsilon, catalytic subunit)
- UBR5 (ubiquitin protein ligase E3 component n-recognin 5)

Gene list: Carcinoma In Situ Of Stomach
Link: https://www.disgenet.org/browser/0/1/0/C0154060
